Transcription factor: TBX2 (T-box transcription factor 2)
Species: Homo sapiens
Database: TransmiR v3, ChIP-seq

Level 1: binding at a predicted promoter (204):
hsa-mir-4728 hsa-mir-618 hsa-mir-153-2 hsa-mir-4479 hsa-mir-604 hsa-mir-5004 hsa-mir-616 hsa-mir-4795 hsa-mir-3912 hsa-mir-6883 hsa-mir-3193 hsa-mir-626 hsa-mir-8084 hsa-mir-8082 hsa-mir-5194 hsa-mir-4800 hsa-mir-1225 hsa-mir-655 hsa-mir-6871 hsa-mir-26a-2 hsa-mir-3155a hsa-mir-4759 hsa-mir-153-1 hsa-mir-1538 hsa-mir-6511a-2
hsa-mir-4678 hsa-mir-4672 hsa-mir-1271 hsa-mir-3913-2 hsa-mir-181b-2 hsa-mir-3180-1 hsa-mir-4784 hsa-mir-6823 hsa-mir-568 hsa-mir-5093 hsa-mir-26a-1 hsa-mir-7161 hsa-mir-23b hsa-mir-1243 hsa-mir-3678 hsa-mir-3688-2 hsa-mir-3913-1 hsa-mir-4754 hsa-mir-606 hsa-mir-3908 hsa-mir-6753 hsa-mir-107 hsa-mir-5189 hsa-mir-6513 hsa-mir-2467
hsa-mir-938 hsa-mir-3150b hsa-mir-4441 hsa-mir-4440 hsa-mir-12122 hsa-mir-11401 hsa-mir-885 hsa-mir-548e hsa-mir-9986 hsa-mir-4726 hsa-mir-4256 hsa-mir-1289-1 hsa-mir-539 hsa-mir-3184 hsa-mir-551b hsa-mir-3178 hsa-mir-4308 hsa-mir-6073 hsa-mir-3680-2 hsa-mir-3927 hsa-mir-130b hsa-mir-5707 hsa-mir-6821 hsa-mir-6863 hsa-mir-197
hsa-mir-1183 hsa-mir-4755 hsa-mir-6730 hsa-mir-6081 hsa-mir-3661 hsa-mir-3180-4 hsa-mir-4785 hsa-mir-612 hsa-mir-3180-2 hsa-mir-6775 hsa-mir-6773 hsa-mir-4488 hsa-mir-1284 hsa-mir-1184-1 hsa-mir-3648-2 hsa-mir-6797 hsa-mir-6859-2 hsa-mir-5696 hsa-mir-4659a hsa-mir-629 hsa-mir-564 hsa-mir-3691 hsa-mir-1234 hsa-mir-4522 hsa-mir-563
hsa-mir-6787 hsa-mir-3148 hsa-mir-487b hsa-mir-3122 hsa-mir-4696 hsa-mir-1185-2 hsa-mir-7705 hsa-mir-12127 hsa-mir-4309 hsa-mir-378h hsa-mir-3921 hsa-mir-4734 hsa-mir-6744 hsa-mir-10394 hsa-mir-10392 hsa-mir-301b hsa-mir-4633 hsa-mir-3180-5 hsa-mir-129-2 hsa-mir-3622b hsa-mir-6131 hsa-mir-6737 hsa-mir-1343 hsa-mir-6796 hsa-mir-4317
hsa-mir-381 hsa-mir-196a-1 hsa-mir-1302-10 hsa-mir-27b hsa-mir-4667 hsa-mir-8075 hsa-mir-4660 hsa-mir-326 hsa-mir-181a-2 hsa-mir-10399 hsa-mir-5187 hsa-mir-4793 hsa-mir-1200 hsa-mir-6770-2 hsa-mir-12130 hsa-mir-889 hsa-mir-4526 hsa-mir-455 hsa-mir-5190 hsa-mir-3160-1 hsa-mir-548b hsa-mir-24-1 hsa-mir-486-1 hsa-mir-595 hsa-mir-544a
hsa-mir-4757 hsa-mir-1302-3 hsa-mir-608 hsa-mir-146b hsa-mir-3145 hsa-mir-6529 hsa-mir-632 hsa-mir-7-2 hsa-mir-6835 hsa-mir-548v hsa-mir-1179 hsa-mir-617 hsa-mir-4520-2 hsa-mir-661 hsa-mir-7976 hsa-mir-4437 hsa-mir-1208 hsa-mir-5787 hsa-mir-670 hsa-mir-6505 hsa-mir-3124 hsa-mir-6727 hsa-mir-26b hsa-mir-12118 hsa-mir-12136
hsa-mir-5188 hsa-mir-7-3 hsa-mir-6080 hsa-mir-1294 hsa-mir-760 hsa-mir-10396a hsa-mir-6129 hsa-mir-5693 hsa-mir-4442 hsa-mir-4712 hsa-mir-10397 hsa-mir-6825 hsa-mir-6772 hsa-mir-4514 hsa-mir-1185-1 hsa-mir-12128 hsa-mir-4796 hsa-mir-3134 hsa-mir-3180-3 hsa-mir-1301 hsa-mir-548f-3 hsa-mir-6784 hsa-mir-5690 hsa-mir-1199 hsa-mir-5087
hsa-mir-12119 hsa-mir-1255b-2 hsa-mir-6745 hsa-mir-4716

Level 2: binding at a promoter supported by high-throughput data (317):
hsa-let-7a-1, hsa-let-7d, hsa-let-7f-1, hsa-let-7i, hsa-mir-101-2, hsa-mir-103a-1, hsa-mir-103a-2, hsa-mir-106b, hsa-mir-1180, hsa-mir-1226, hsa-mir-1227, hsa-mir-1236, hsa-mir-1253, hsa-mir-1255a, hsa-mir-1266, hsa-mir-1273c, hsa-mir-1273d, hsa-mir-1278, hsa-mir-1281, hsa-mir-1285-1, hsa-mir-1287, hsa-mir-1291, hsa-mir-1292, hsa-mir-1293, hsa-mir-1296,
hsa-mir-1302-4, hsa-mir-1303, hsa-mir-1304, hsa-mir-1306, hsa-mir-1307, hsa-mir-1322, hsa-mir-146a, hsa-mir-1539, hsa-mir-1825, hsa-mir-1908, hsa-mir-1914, hsa-mir-192, hsa-mir-194-2, hsa-mir-21, hsa-mir-2110, hsa-mir-2116, hsa-mir-2277, hsa-mir-2278, hsa-mir-25, hsa-mir-2909, hsa-mir-301a, hsa-mir-3064, hsa-mir-30b, hsa-mir-30c-1, hsa-mir-30d,
hsa-mir-30e, hsa-mir-3115, hsa-mir-3121, hsa-mir-3128, hsa-mir-3130-2, hsa-mir-3132, hsa-mir-3136, hsa-mir-3140, hsa-mir-3142, hsa-mir-3146, hsa-mir-3150a, hsa-mir-3153, hsa-mir-3157, hsa-mir-3163, hsa-mir-3173, hsa-mir-3177, hsa-mir-3179-1, hsa-mir-3179-4, hsa-mir-3181, hsa-mir-3192, hsa-mir-3199-2, hsa-mir-320a, hsa-mir-324, hsa-mir-33a, hsa-mir-340,
hsa-mir-3607, hsa-mir-3614, hsa-mir-3618, hsa-mir-3646, hsa-mir-3651, hsa-mir-3652, hsa-mir-3653, hsa-mir-3654, hsa-mir-3655, hsa-mir-3658, hsa-mir-3662, hsa-mir-3677, hsa-mir-3680-1, hsa-mir-3684, hsa-mir-3692, hsa-mir-375, hsa-mir-378d-2, hsa-mir-378j, hsa-mir-3909, hsa-mir-3916, hsa-mir-3917, hsa-mir-3936, hsa-mir-3939, hsa-mir-3942, hsa-mir-423,
hsa-mir-4263, hsa-mir-4306, hsa-mir-4315-1, hsa-mir-4315-2, hsa-mir-4323, hsa-mir-4422, hsa-mir-4434, hsa-mir-4438, hsa-mir-4444-1, hsa-mir-4448, hsa-mir-4449, hsa-mir-4451, hsa-mir-4453, hsa-mir-4457, hsa-mir-4467, hsa-mir-4470, hsa-mir-4485, hsa-mir-4498, hsa-mir-4503, hsa-mir-4504, hsa-mir-4506, hsa-mir-4511, hsa-mir-4512, hsa-mir-4515, hsa-mir-4517,
hsa-mir-4523, hsa-mir-454, hsa-mir-4639, hsa-mir-4642, hsa-mir-4644, hsa-mir-4646, hsa-mir-4647, hsa-mir-4651, hsa-mir-4657, hsa-mir-4668, hsa-mir-4676, hsa-mir-4677, hsa-mir-4706, hsa-mir-4707, hsa-mir-4709, hsa-mir-4720, hsa-mir-4721, hsa-mir-4723, hsa-mir-4727, hsa-mir-4730, hsa-mir-4735, hsa-mir-4738, hsa-mir-4741, hsa-mir-4744, hsa-mir-4751,
hsa-mir-4765, hsa-mir-4766, hsa-mir-4771-2, hsa-mir-4774, hsa-mir-4775, hsa-mir-4779, hsa-mir-4781, hsa-mir-4782, hsa-mir-4786, hsa-mir-4804, hsa-mir-484, hsa-mir-491, hsa-mir-499a, hsa-mir-5000, hsa-mir-5001, hsa-mir-5009, hsa-mir-5047, hsa-mir-5089, hsa-mir-5090, hsa-mir-5091, hsa-mir-5094, hsa-mir-544b, hsa-mir-548a-3, hsa-mir-548ar, hsa-mir-548aw,
hsa-mir-548d-1, hsa-mir-548h-3, hsa-mir-548o-2, hsa-mir-548u, hsa-mir-550a-1, hsa-mir-550a-2, hsa-mir-558, hsa-mir-5581, hsa-mir-5582, hsa-mir-5585, hsa-mir-562, hsa-mir-567, hsa-mir-5682, hsa-mir-5687, hsa-mir-5692b, hsa-mir-5697, hsa-mir-5706, hsa-mir-576, hsa-mir-578, hsa-mir-579, hsa-mir-580, hsa-mir-586, hsa-mir-588, hsa-mir-591, hsa-mir-593,
hsa-mir-6070, hsa-mir-609, hsa-mir-611, hsa-mir-6125, hsa-mir-624, hsa-mir-625, hsa-mir-628, hsa-mir-630, hsa-mir-635, hsa-mir-636, hsa-mir-640, hsa-mir-643, hsa-mir-644a, hsa-mir-647, hsa-mir-648, hsa-mir-6501, hsa-mir-6506, hsa-mir-6511a-1, hsa-mir-6511b-1, hsa-mir-6511b-2, hsa-mir-6512, hsa-mir-6514, hsa-mir-6516, hsa-mir-664a, hsa-mir-664b,
hsa-mir-6717, hsa-mir-6728, hsa-mir-6729, hsa-mir-6733, hsa-mir-6734, hsa-mir-6735, hsa-mir-6739, hsa-mir-6741, hsa-mir-6743, hsa-mir-6748, hsa-mir-6749, hsa-mir-6750, hsa-mir-6751, hsa-mir-6752, hsa-mir-6755, hsa-mir-6759, hsa-mir-6761, hsa-mir-6766, hsa-mir-6770-1, hsa-mir-6770-3, hsa-mir-6778, hsa-mir-6780a, hsa-mir-6780b, hsa-mir-6781, hsa-mir-6783,
hsa-mir-6789, hsa-mir-6801, hsa-mir-6802, hsa-mir-6803, hsa-mir-6804, hsa-mir-6805, hsa-mir-6806, hsa-mir-6809, hsa-mir-6810, hsa-mir-6812, hsa-mir-6816, hsa-mir-6817, hsa-mir-6818, hsa-mir-6822, hsa-mir-6827, hsa-mir-6830, hsa-mir-6832, hsa-mir-6837, hsa-mir-6838, hsa-mir-6840, hsa-mir-6843, hsa-mir-6844, hsa-mir-6848, hsa-mir-6849, hsa-mir-6850,
hsa-mir-6852, hsa-mir-6853, hsa-mir-6854, hsa-mir-6855, hsa-mir-6856, hsa-mir-6859-3, hsa-mir-6861, hsa-mir-6862-1, hsa-mir-6862-2, hsa-mir-6864, hsa-mir-6865, hsa-mir-6866, hsa-mir-6868, hsa-mir-6869, hsa-mir-6870, hsa-mir-6878, hsa-mir-6888, hsa-mir-7-1, hsa-mir-7106, hsa-mir-7109, hsa-mir-7110, hsa-mir-7111, hsa-mir-761, hsa-mir-762, hsa-mir-7703,
hsa-mir-7851, hsa-mir-8055, hsa-mir-8066, hsa-mir-877, hsa-mir-922, hsa-mir-93, hsa-mir-933, hsa-mir-937, hsa-mir-939, hsa-mir-940, hsa-mir-941-1, hsa-mir-941-2, hsa-mir-941-3, hsa-mir-941-4, hsa-mir-941-5, hsa-mir-943, hsa-mir-95
